# positive regulation of receptor-mediated endocytosis involved in cholesterol transport (GO:1905602)

Organism: Mus musculus
Source: miEAA, GO Annotations indirect mature

microRNAs (1):
mmu-miR-124-3p
